Organism: Danio rerio
Source: ZFIN single-gene phenotypes, by affected structure or process
Aspect: zebrafish anatomy

Genes whose perturbation gives this phenotype (24):
- crhr1 (corticotropin releasing hormone receptor 1): (decreased amount) crhr1<ca403/ca403> (TL) ZDB-PUB-250217-1
- disc1 (DISC1 scaffold protein): (increased distribution) disc1<biz101/biz101> ZDB-PUB-230707-39
- fgf22 (fibroblast growth factor 22): (anterior region decreased amount) WT + MO1-fgf22 ZDB-PUB-231003-57
- emx3 (empty spiracles homeobox 3): (morphology) WT + MO2-emx3 + MO3-emx3 + MO4-tp53 ZDB-PUB-090807-11; (morphology) WT + MO1-emx3 + MO4-emx3 + MO4-tp53 ZDB-PUB-090807-11
- foxj1b (forkhead box J1b): (lacks all parts of type ciliated cell) foxj1b<sq5719/sq5719> ZDB-PUB-211006-9
- cacna1c (calcium voltage-gated channel subunit alpha1 C): (decreased distribution) cacna1c<biz102/biz102> ZDB-PUB-230707-39
- arxa (aristaless related homeobox a): (increased amount) zf1038Tg + MO3-arxa + MO4-arxa ZDB-PUB-150905-4; (increased amount) zf1036Tg + MO3-arxa + MO4-arxa ZDB-PUB-150905-4
- notch1b (notch receptor 1b): (radial glial cell cellular potency) AB + MO2-notch1b ZDB-PUB-130729-10; (ventricular zone has extra parts of type neuron) AB + MO2-notch1b ZDB-PUB-130729-10
- tsc2 (TSC complex subunit 2): (increased distribution) tsc2<vu242/vu242> ZDB-PUB-200115-3; (disorganized) tsc2<vu242/vu242> (AB) ZDB-PUB-101027-19; (increased size) tsc2<vu242/vu242> (AB) ZDB-PUB-101027-19; 1 more
- nr2f1a (nuclear receptor subfamily 2, group F, member 1a): (antero-ventral region decreased amount) nr2f1a<sud21/sud21> ZDB-PUB-240124-11
- fezf2 (FEZ family zinc finger 2): (neuron immature) fezf2<m808/m808>; s2503Tg ZDB-PUB-141018-8; (neurogenesis increased occurrence) fezf2<m808/m808>; s2503Tg ZDB-PUB-141018-8; (has extra parts of type neuron) fezf2<m808/m808>; s2503Tg ZDB-PUB-141018-8; 8 more
- vwc2 (von Willebrand factor C domain containing 2): (forebrain morphogenesis decreased process quality) WT + MO1-vwc2 ZDB-PUB-170428-4
- gbx2 (gastrulation brain homeobox 2): (increased amount) gbx2<fh253/fh253> ZDB-PUB-180101-3; (increased distribution) gbx2<fh253/fh253> ZDB-PUB-180101-3
- ankle2 (ankyrin repeat and LEM domain containing 2): (generation of neurons decreased process quality) ankle2<oi5/oi5> (AB) ZDB-PUB-220809-14; (has fewer parts of type radial glial cell) ankle2<oi5/oi5> (AB) ZDB-PUB-220809-14; (neural precursor cell proliferation decreased process quality) ankle2<oi5/oi5> (AB) ZDB-PUB-220809-14
- pitpnc1a (phosphatidylinositol transfer protein cytoplasmic 1a): (increased distribution) pitpnc1a<u506/u506> (AB/TL) ZDB-PUB-180809-7; (increased amount) pitpnc1a<u506/u506> (AB/TL) ZDB-PUB-180809-7
- emx1 (empty spiracles homeobox 1): (morphology) WT + MO1-emx1 + MO2-emx1 + MO4-tp53 ZDB-PUB-090807-11
- nrcama (neuronal cell adhesion molecule a): (neuron projection increased amount) nrcama<mnu305/mnu305> ZDB-PUB-220203-10; (neuron projection increased distribution) nrcama<mnu305/mnu305> ZDB-PUB-220203-10
- gmnc (geminin coiled-coil domain containing): (lacks all parts of type multi-ciliated epithelial cell) gmnc<sq34/sq34> ZDB-PUB-211006-9
- sgsh (N-sulfoglucosamine sulfohydrolase (sulfamidase)): (autophagosome increased amount) sgsh<mnu301/mnu301> (TU) ZDB-PUB-210603-38; (lysosome increased amount) sgsh<mnu301/mnu301> (TU) ZDB-PUB-210603-38
- rrp7a (ribosomal RNA processing 7 homolog A): (cell decreased amount) rrp7a<sa11429/sa11429> (AB/TL) ZDB-PUB-201120-149
- notch3 (notch receptor 3): (ventricular zone has extra parts of type radial glial cell) notch3<fh332/fh332> ZDB-PUB-130729-10; (radial glial cell proliferative) AB + MO6-notch3 ZDB-PUB-130729-10; (radial glial cell proliferative) notch3<fh332/fh332> ZDB-PUB-130729-10
- mfge8a (milk fat globule EGF and factor V/VIII domain containing a): (regulation of neurogenesis decreased process quality) AB + MO1-mfge8a ZDB-PUB-230215-35
- sv2a (synaptic vesicle glycoprotein 2A): (nucleus decreased amount) sv2a<lv105/lv105> (AB) ZDB-PUB-220611-12
- foxg1a (forkhead box G1a): (decreased distribution) foxg1a<sud24/sud24> ZDB-PUB-240222-6; (increased distribution) foxg1a<sud24/sud24> ZDB-PUB-240222-6; (decreased amount) foxg1a<sud24/sud24> ZDB-PUB-240222-6; 2 more

Phenotype: dorsal telencephalon
Brain structure which is the dorsal part of the telencephalon, most of which is developmentally everted such that the ependymal lining of the unpaired median ventricle becomes located at the apparent periphery of the telencephalon. From Neuroanatomy of the Zebrafish Brain.
Identifier: ZFA:0000505
Synonyms: area dorsalis telencephali; dorsal telencephalic area; pallium
Parent terms: is a anatomical entity; is a multi-tissue structure; part of telencephalon
